ATP-dependent FeS chaperone activity
Saccharomyces cerevisiae S288C, Gene Ontology annotations

Binding to and delivering metal ions to a target protein, driven by ATP hydrolysis.

Identifier: GO:0140663
Synonyms: ATP-dependent FeS carrier activity
Parent terms: is a metallochaperone activity; is a ATP-dependent activity
Aspect: molecular function
Evidence codes: IEA electronic annotation

Genes annotated directly (2):
- CFD1 (iron-sulfur cluster assembly protein CFD1): enables, IEA
- NBP35 (Fe-S cluster-binding ATPase): enables, IEA
